# chondroblast differentiation

Organism: Macaca mulatta
Source: Gene Ontology annotations
Aspect: biological process
Evidence codes: IEA electronic annotation

The process in which a mesenchymal cell, acquires specialized structural and/or functional features of a chondroblast. Differentiation includes the processes involved in commitment of a cell to a chondroblast fate. A chondroblast is a precursor cell to chondrocytes.

Genes annotated directly (2):
- FGF4 (fibroblast growth factor 4): involved in, IEA
- GDF5 (growth differentiation factor 5): involved in, IEA

Identifier: GO:0060591
Parent terms: is a cell differentiation; part of cartilage development
